Organism: Homo sapiens
Source: Enrichr library Rare Diseases GeneRIF Gene Lists
Set type: genes associated with a disease
Resource: https://www.ncbi.nlm.nih.gov/gene/about-generif

Genes (19):
- CCNQ (cyclin Q)
- FGFR2 (fibroblast growth factor receptor 2)
- GJA1 (gap junction protein alpha 1)
- GLI3 (GLI family zinc finger 3)
- GSC (goosecoid homeobox)
- HDAC8 (histone deacetylase 8)
- HOXA2 (homeobox A2)
- HOXD13 (homeobox D13)
- LRP5 (LDL receptor related protein 5)
- MYO18B (myosin XVIIIB)
- NOG (noggin)
- PDE4D (phosphodiesterase 4D)
- PIK3CA (phosphatidylinositol-4,5-bisphosphate 3-kinase catalytic subunit alpha)
- PORCN (porcupine O-acyltransferase)
- PRKAR1A (protein kinase cAMP-dependent type I regulatory subunit alpha)
- SLC17A5 (solute carrier family 17 member 5)
- SOST (sclerostin)
- TCOF1 (treacle ribosome biogenesis factor 1)
- ZSWIM6 (zinc finger SWIM-type containing 6)

Gene set: Dysostosis peripheral
